Organism: Mus musculus
Source: Mouse Genome Informatics, Mammalian Phenotype annotations of single-gene genotypes

Genes whose perturbation gives this phenotype (2):
- Rogdi (rogdi homolog): Rogdi<tm1.2Ics>/Rogdi<tm1.2Ics> PMID:38172607
- Fkrp (fukutin related protein): Fkrp<tm1Itl>/Fkrp<tm1Itl> PMID:20675713

Phenotype: parietal bossing
an area of marked prominence or protrusion in the parietal region
Identifier: MP:0030265
Synonyms: bossing of the parietal bone
Parent terms: is a abnormal parietal bone morphology; is a cranial bossing
